GO term: angiogenesis
Species: Xenopus laevis
Database: Gene Ontology annotations
Description: Blood vessel formation when new vessels emerge from the proliferation of pre-existing blood vessels.
Identifier: GO:0001525
Synonyms: blood vessel formation from pre-existing blood vessels
Parent terms: is a anatomical structure formation involved in morphogenesis; part of blood vessel morphogenesis
Child terms with annotated genes: branching involved in blood vessel morphogenesis (2); sprouting angiogenesis (8); glomerular capillary formation (1)
Aspect: biological process
Evidence codes: IEA electronic annotation; IMP mutant phenotype; ISA sequence alignment; ISS sequence or structural similarity

Genes annotated directly (4):
- aplnr.L (apelin receptor L homeolog): acts upstream of or within, IMP PMID:17412318
- aplnr.S (apelin receptor S homeolog): acts upstream of or within, IMP PMID:17412318
- fgf9.S (fibroblast growth factor 9 S homeolog): acts upstream of or within, ISA PMID:16219985
- XB5871033.L (provisional ortholog of core 1 synthase, glycoprotein-N-acetylgalactosamine 3-beta-galactosyltransferase 1 L homeolog): acts upstream of or within, ISS; IEA

Genes annotated directly: acts upstream of or within, IEA (8):
ackr3.L, ackr3.S, c1galt1.L, c1galt1.S, nrp1.L, nrp2.L, nrp2.S, XB5871033.S

Further genes annotated to more specific terms (9):
- srf.S (serum response factor S homeolog)
- loxl2.L (lysyl oxidase like 2 L homeolog)
- e2f8.L (E2F transcription factor 8 L homeolog)
- tcf21.L (transcription factor 21 L homeolog)
- jmjd6.L (jumonji domain containing 6 L homeolog)
- srf.L (serum response factor L homeolog)
- jmjd6.S (jumonji domain containing 6 S homeolog)
- e2f7.S (E2F transcription factor 7 S homeolog)
- e2f7.L (E2F transcription factor 7 L homeolog)
